Disease: syndactyly type 5
Species: Homo sapiens
Database: Alliance of Genome Resources disease annotations
Description: A syndactyly characterized by postaxial syndactyly of the hands and feet associated with metacarpal and metatarsal fusion typically affecting the 4th and 5th or the 3rd and 4th digits that has material basis in heterozygous mutation in the HOXD13 gene on chromosome 2q31.1.
Identifier: DOID:0111819
Synonyms: SDTY5; syndactyly type V; syndactyly with associated metacarpal and metatarsal fusion; syndactyly with metacarpal and metatarsal fusion
Parent terms: is a autosomal dominant disease; is a syndactyly
Evidence codes: IAGP association of genotype and phenotype

Associated genes (1):
- HOXD13 (homeobox D13): implicated, IAGP PMID:17236141; IAGP
